Ovarian infertility
Homo sapiens, Harmonizome dataset WikiPathways Pathways 2024

Link: https://www.wikipathways.org/pathways/WP34.html
Set type: pathway
Association: protein-pathway associations from curated pathways
Measurement: association by literature curation

Genes (39):
CREB1, MSH5, CYP19A1, MLH1, LHCGR, ZP2, VDR, CEBPB, GJA4, GDF9, CDKN1B, FSHR, TSC1, NRIP1, CDK4, CCND2, FMR1, INHA, NR5A1, PGR, DAZL, ESR2, PRLR, NCOR1, TBP,
DMC1, SMAD3, EGR1, FIGLA, ATM, ZP3, AKT1, RAD51, MTOR, SYNE2, BMPR1B, TSC2, PTGER2, SMPD1
